Organism: Saccharomyces cerevisiae S288C
Source: Alliance of Genome Resources disease annotations
Evidence codes: IEA electronic annotation; ISS sequence or structural similarity

Associated genes (1):
- ATP15 (F1F0 ATP synthase subunit epsilon): implicated, ISS based on ATP5F1E (Hsa) PMID:25954304 | implicated via orthology, IEA based on ATP5F1E (Hsa)

Disease: mitochondrial complex V (ATP synthase) deficiency nuclear type 3
A mitochondrial complex V (ATP synthase) deficiency that has material basis in mutation in the ATP5E gene on chromosome 20q13.
Identifier: DOID:0060332
Synonyms: ATP5F1E-RELATED CONDITION; ATP6V0A4-RELATED CONDITION; DECREASED ACTIVITY OF MITOCHONDRIAL ATP SYNTHASE COMPLEX; MC5DN3; mitochondrial complex V (ATP synthase) deficiency, ATP5E type
Parent terms: is a mitochondrial complex V (ATP synthase) deficiency
